Organism: Mus musculus
Source: MSigDB 2026.2.Mm, GO biological process

Members (5):
Abat Gad2 Aldh1a1 Aldh5a1 Gad1

Gene set: GOBP_GABA_SHUNT
GABA shunt
Exact source: GO:0006540
